Disease: Pterygium of eye
Species: Homo sapiens
Database: DisGeNET, all sources
UMLS: C4520843
Class: Disease or Syndrome

Score 0.1 to 0.3 (2):
- TP53 (tumor protein p53)
- VEGFA (vascular endothelial growth factor A)

Score below 0.1, mostly text-mined (167):
IRF6, TGFB1, GSTM1, CYP1A1, MDM2, MMP1, MMP9, OGG1, PTGS2, S100A9, SMN1, SMN2, PRDX2, TNF, RIPK4, CTNNB1, EGFR, ELN, CXCL8, KDR, LDLR, MMP3, PPP1R12A, PECAM1, PLAU,
MAPK1, PTEN, S100A8, TRPV1, XRCC1, MIR145, MIR200A, ACTB, AKT1, ALDH3A1, ANG, APEX1, ATRX, BCL2, CASP3, CD34, CDKN1B, CDKN2A, CGA, CHI3L1, CHRNG, CLU, CNTF, COL3A1, COL4A1,
CLDN4, CRK, MAPK14, CCN2, CTLA4, ACE, HBEGF, EGF, EPHB2, FBN1, EFEMP1, FGF2, FGFR3, FLT1, FN1, FOS, FOSB, MTOR, G6PD, XRCC6, GABPA, GHRH, GHRHR, GSTM2, GSTT1,
HIF1A, ICAM2, ICAM3, IGFBP2, IGFBP3, IL1R1, IL1RN, IL6, JUN, JUNB, JUND, KRT4, KRT12, KRT17, LOX, LOXL1, LRP1, SMAD7, MATN3, MBS1, MMP2, MMP8, MYC, NFE2L2, PRDX1,
PCNA, PCYT1A, PDGFRA, PIK3CA, PIK3CB, PIK3CD, PIK3CG, PLD1, PLK1, PLXNA2, PMAIP1, POU5F1, PSMB5, RAD51, RPE65, RYR1, S100A1, S100A6, S100A11, S100B, SAT1, CXCL12, ST3GAL3, SPARC, SPRR3,
TAFAZZIN, TCF4, ZEB1, TERT, TWIST1, UVRAG, VDR, VEGFC, VIM, CXCR4, AIMP2, SEMA7A, TP63, MBTPS1, GRAP2, IPO13, ZEB2, RAD50, FBLN5, AHSA1, PDPN, LYVE1, CKAP4, MPRIP, RNF19A,
POLDIP2, CRIM1, WWOX, LAPTM4B, TRPV3, MIR200C, MIR21, MIR215, MIR221, MIR29B1, MIR29B2, MIR429, POU5F1P3, POU5F1P4, MIR3175, CERNA3, H3P10
